Organism: Homo sapiens
Source: Enrichr library Jensen COMPARTMENTS
Set type: proteins located in a subcellular compartment
Resource: http://compartments.jensenlab.org/

Genes (1704):
A4GALT, A4GNT, ABCA2, ABCA3, ABCA4, ABCA5, ABCA7, ABCB6, ABCB9, ABCC10, ABCC4, ABCC8, ABCD1, ABCD2, ABCD3, ABCD4, ABCG1, ACACB, ACAP1, ACAP2, ACBD3, ACBD5, ACER2, ACER3, ACOX1,
ACP2, ACP3, ACRBP, ACSL1, ACSL3, ACSL4, ACSL5, ACSL6, ADAM10, ADAM30, ADAM8, AFTPH, AGK, AGPAT3, AGPAT5, AGPS, AGTRAP, AHNAK, AIFM2, AKAP1, AKAP6, ALDH3A2, AMBRA1, AMN, AMPH,
ANKFY1, ANKRD28, ANKZF1, ANPEP, ANTXR1, ANTXR2, ANXA1, ANXA2, ANXA3, ANXA6, ANXA8, ANXA8L1, AP1B1, AP1G1, AP1G2, AP1M1, AP1M2, AP1S1, AP1S2, AP1S3, AP2A1, AP2A2, AP2B1, AP2M1, AP2S1,
AP3B1, AP3B2, AP3D1, AP3M1, AP4B1, AP4E1, AP4M1, AP4S1, AP5B1, AP5M1, AP5S1, APH1A, APLP2, APOB, APOO, APP, APPL1, APPL2, AQP2, AQP6, ARAP1, ARCN1, AREG, ARF1, ARF3,
ARF6, ARFGAP2, ARFGAP3, ARFGEF1, ARFGEF2, ARFGEF3, ARFIP1, ARFIP2, ARFRP1, ARG1, ARHGAP21, ARHGAP32, ARL1, ARL13B, ARL3, ARL6, ARL6IP1, ARL8A, ARL8B, ARMCX3, ARRB1, ART1, ASAP2, ASPH, ASPNAT,
ASPSCR1, ASS1, ATAD1, ATF2, ATF6, ATG12, ATG14, ATG16L1, ATG16L2, ATG5, ATG9A, ATL1, ATP11A, ATP11B, ATP11C, ATP13A2, ATP2A1, ATP2A2, ATP2A3, ATP2C1, ATP2C2, ATP5MC2, ATP5MC3, ATP6AP1, ATP6V0A1,
ATP6V0A2, ATP6V0A4, ATP6V0B, ATP6V0C, ATP6V0D1, ATP6V0D2, ATP6V0E1, ATP6V0E2, ATP6V1A, ATP6V1B1, ATP6V1B2, ATP6V1C1, ATP6V1C2, ATP6V1D, ATP6V1E1, ATP6V1F, ATP6V1G1, ATP6V1G2, ATP6V1G3, ATP6V1H, ATP7B, ATP8A1, ATP8A2, ATP8B3, ATP9A,
ATRAID, AZIN2, AZU1, B2M, B3GALNT1, B3GALNT2, B3GALT1, B3GALT2, B3GALT4, B3GALT5, B3GALT6, B3GAT1, B3GAT2, B3GAT3, B3GNT1, B3GNT2, B3GNT3, B3GNT4, B3GNT5, B3GNT6, B3GNT7, B3GNT8, B3GNT9, B4GALNT1, B4GALNT2,
B4GALNT3, B4GALNT4, B4GALT1, B4GALT2, B4GALT3, B4GALT4, B4GALT5, B4GALT6, B4GALT7, BACE1, BAD, BAK1, BAX, BBC3, BBS1, BBS2, BBS4, BBS5, BBS7, BBS9, BCAP31, BCL2, BCL2A1, BCL2L1, BCL2L10,
BCL2L11, BCL2L2, BCL2L2-PABPN1, BECN1, BET1, BET1L, BID, BLOC1S1, BLOC1S2, BLZF1, BMF, BNIP3, BNIP3L, BOK, BORCS5, BORCS6, BORCS7, BORCS8, BORCS8-MEF2B, BPHL, BRI3BP, BSG, C1GALT1, C1GALT1C1, C3W5P5,
C6orf89, CA4, CABP1, CABP7, CACNG2, CACNG3, CACNG4, CACNG8, CALCOCO2, CALN1, CAMK1G, CAMK2A, CAMK2B, CAMK2D, CAMK2G, CANT1, CASK, CASP8, CASQ1, CASQ2, CAT, CAV1, CAV2, CAV3, CBARP,
CBFA2T3, CCZ1, CCZ1B, CD14, CD163, CD164, CD1A, CD1B, CD1C, CD1D, CD1E, CD207, CD300LG, CD320, CD36, CD46, CD55, CD59, CD63, CD68, CD74, CD8B, CD9, CDC42, CDC50A,
CDHR1, CDIPT, CEACAM1, CEMIP, CERS1, CFTR, CHERP, CHGA, CHMP1A, CHMP1B, CHMP2A, CHMP2B, CHMP3, CHMP4A, CHMP4B, CHMP4C, CHMP5, CHMP6, CHMP7, CHP1, CHPF, CHPF2, CHPT1, CHST1, CHST10,
CHST11, CHST12, CHST13, CHST14, CHST15, CHST2, CHST3, CHST4, CHST5, CHST6, CHST7, CHST8, CHST9, CHSY1, CHSY3, CISD1, CISD2, CLCA1, CLCN3, CLCN4, CLCN5, CLCN6, CLCN7, CLEC16A, CLIP3,
CLN3, CLN5, CLN8, CLSTN1, CLSTN2, CLSTN3, CLTA, CLTB, CLTC, CLTCL1, CLVS1, CLVS2, CNGA1, CNGA2, CNGA3, CNGA4, CNGB1, CNIH1, CNIH2, CNIH3, CNOT1, CNP, COASY, COG1, COG2,
COG3, COG4, COG5, COG6, COG7, COG8, COL6A1, COL7A1, COLEC12, COMMD1, COP1, COPA, COPB1, COPB2, COPE, COPG1, COPG2, COPZ1, COPZ2, CORO1A, CORO7, CORO7-PAM16, CP, CPE, CPT1A,
CPT1B, CPT1C, CPTP, CREB3, CREB3L4, CSGALNACT1, CSGALNACT2, CSNK1D, CSPG5, CTNS, CTSC, CTSZ, CUBN, CUL3, CUX1, CUX2, CUZD1, CYB561A3, CYB5A, CYB5B, CYB5R1, CYB5R3, CYBA, CYBB, CYP27B1,
CYP2E1, CYS1, CYTH1, CYTH2, CYTH3, CYTH4, DAB2, DAGLB, DAO, DBH, DBNL, DCSTAMP, DCT, DDX3X, DECR2, DENND1A, DEPDC5, DHCR24, DHCR7, DHRS3, DHRS4, DHRS7C, DIO3, DIPK2A, DKK1,
DLG4, DMBT1, DMPK, DMTN, DMXL2, DNAJC13, DNAJC3, DNAJC5, DNM1L, DNM2, DOC2A, DOP1B, DPP4, DRAM1, DRAM2, DRD1, DRD2, DRD5, DSE, DSEL, DTNBP1, DYNAP, E9PJC4, EBAG9, ECE1,
ECE2, EEA1, EEF1A1, EEF1A2, EGF, EGFR, EHD1, EHD2, EHD3, EHD4, ELAPOR1, EMC6, EMD, EMP2, ENPEP, ENPP1, ENTPD4, ENTPD6, EPHA4, EPHA8, EPHB1, EPN2, EPS15, EQTN, ERBB2,
ERC1, ERGIC1, ERGIC2, ERGIC3, EVA1A, EVC, EVC2, EXOC3, EXT1, EXT2, F5, F8, FAM170B, FAM20B, FAR1, FAR2, FCGR1A, FCGR1BP, FGD2, FIG4, FIS1, FKBP1A, FKBP1B, FKRP, FKTN,
FLOT1, FLOT2, FNDC3A, FNDC5, FOLR1, FTCD, FUNDC1, FUNDC2, FURIN, FUT1, FUT2, FUT3, FUT4, FUT5, FUT6, FUT7, FUT8, FUT9, FZD2, FZD4, FZD5, GAA, GABARAP, GABARAPL1, GABARAPL2,
GABARAPL3, GABRA2, GAD1, GAD2, GAL3ST1, GAL3ST2, GAL3ST3, GAL3ST4, GALNT1, GALNT10, GALNT11, GALNT12, GALNT13, GALNT14, GALNT15, GALNT16, GALNT17, GALNT18, GALNT2, GALNT3, GALNT4, GALNT5, GALNT6, GALNT7, GALNT8,
GALNT9, GALNTL5, GALNTL6, GASK1B, GBA1, GBA2, GBF1, GBGT1, GBP1, GBP2, GBP3, GBP4, GBP5, GCC1, GCC2, GCNT1, GCNT2, GCNT2P1, GCNT3, GCNT4, GCNT7, GDAP1, GDAP2, GFAP, GGA1,
GGA2, GGA3, GHRHR, GIMAP1, GIMAP5, GJA1, GK, GK2, GLCE, GLG1, GLIPR2, GLMP, GNA11, GNAI1, GNAI3, GNAQ, GNAS, GNAT1, GNAT2, GNB1, GNB2, GNB4, GNGT1, GNPAT, GNPNAT1,
GNPTAB, GNPTG, GNRH1, GOLGA1, GOLGA2, GOLGA3, GOLGA4, GOLGA5, GOLGA7, GOLGA7B, GOLGA8A, GOLGA8B, GOLGA8IP, GOLGB1, GOLIM4, GOLPH3, GOLPH3L, GOLT1A, GOLT1B, GOPC, GORASP1, GORASP2, GOSR1, GOSR2, GPAM,
GPAT2, GPER1, GPHRB, GPI, GPLD1, GPR137B, GPR143, GPR161, GPSM1, GRB14, GRIA1, GRIA2, GRIA3, GRIA4, GRK1, GRK4, GRK7, GRM6, GUCA1A, GUCA1B, GUCA1C, GUCY2D, GUCY2F, GXYLT1, HACE1,
HADHB, HAX1, HBEGF, HEPACAM2, HGS, HGSNAT, HHIP, HID1, HIP1, HIP1R, HK1, HK2, HLA-A, HLA-B, HLA-C, HLA-DMA, HLA-DMB, HLA-DOA, HLA-DOB, HLA-DPA1, HLA-DPB1, HLA-DQA2, HLA-DRA, HLA-DRB1, HLA-DRB5,
HLA-E, HLA-F, HLA-G, HM13, HMGCR, HPS6, HPSE, HRAS, HRC, HS2ST1, HS3ST2, HS3ST3A1, HS3ST3B1, HS3ST4, HS3ST5, HS3ST6, HS6ST1, HS6ST2, HSD17B4, HSD17B6, HSD3B1, HSD3B2, HSP90AB1, HSPA8, HYAL2,
ICA1, IER3IP1, IFI27, IFITM3, IFNGR2, IFT20, IGF2R, IKBKE, IL15RA, IL17RD, IMPDH2, INPP5B, INPP5E, INPP5F, INS, INSR, IRAG1, IRAK1, IRAK2, IRAK4, IRF7, IRGM, ITGA2B, ITGB3, ITM2B,
ITM2C, ITPR1, ITPR2, ITPR3, IZUMO1, JPH1, JPH2, JPH3, JPH4, JSRP1, KASH5, KCNH1, KDELR1, KDELR2, KDELR3, KIAA0319, KIAA0319L, KIF13A, KIF16B, KLHL12, KLHL41, KMO, KREMEN2, KXD1, LALBA,
LAMP1, LAMP2, LAMP3, LAMP5, LAMTOR1, LAMTOR2, LAMTOR3, LAMTOR4, LAMTOR5, LAPTM5, LARGE1, LARGE2, LDLR, LDLRAD4, LEPROT, LETMD1, LFNG, LGR5, LGR6, LITAF, LLGL1, LMAN1, LMAN1L, LMAN2, LMAN2L,
LMBRD1, LMTK3, LNPEP, LOC100507003, LPCAT1, LPCAT2, LPIN1, LRP1, LRP2, LRP6, LRPPRC, LRRK2, LTC4S, LTV1, LY96, M6PR, MALL, MAN1A1, MAN1A2, MAN1C1, MAN2A1, MAN2A2, MANEA, MANEAL, MAOA,
MAOB, MAP1LC3A, MAP1LC3B, MAP1LC3B2, MAP1LC3C, MAP2K2, MAP3K7, MAP4K2, MAPK8IP3, MARCHF1, MARCHF2, MARCHF3, MARCHF4, MARCHF5, MARCHF8, MARCHF9, MARCO, MAVS, MBTPS1, MBTPS2, MCFD2, MCL1, MCOLN1, MDM2, MEAK7,
MFF, MFN1, MFN2, MFNG, MFSD12, MFSD8, MGARP, MGAT1, MGAT2, MGAT3, MGAT4A, MGAT4B, MGAT4C, MGAT5, MGAT5B, MGST1, MIA3, MICALL1, MIEF1, MIEF2, MIGA1, MIGA2, MIOS, MITD1, MLANA,
MLXIP, MMD, MMD2, MMGT1, MMP24, MOAP1, MOB4, MPHOSPH9, MPPE1, MPV17L, MRC1, MSR1, MSTO1, MT3, MTARC1, MTARC2, MTCH2, MTERF3, MTMR2, MTMR4, MTOR, MTX1, MTX2, MTX3, MUL1,
MVB12A, MVB12B, MYD88, MYL11, MYO18A, MYO19, MYO1B, MYO6, MYO7A, MYOC, NAA60, NAGPA, NAPA, NAPB, NAPEPLD, NAPG, NAT8, NAV3, NCALD, NCAM1, NCF4, NCSTN, NDFIP1, NDFIP2, NDRG1,
NDST1, NDST2, NDST3, NDST4, NECAP1, NECAP2, NEU1, NLRX1, NME1, NMNAT2, NOS1, NOS1AP, NOS3, NOSIP, NOSTRIN, NOTCH1, NOTCH2, NOTCH3, NOTCH4, NPC1, NRAS, NRGN, NSF, NSG1, NSG2,
NTRK1, NTRK2, NUCB1, NUMA1, NUTF2, NXNL1, OCA2, OCRL, OPA1, OPN1LW, OPN1MW2, OPN1SW, OPTN, OSBP, OSBPL11, OSBPL1A, OSBPL9, OSTM1, OTOF, P2RX4, PACSIN2, PAM, PAQR3, PARM1, PCDH7,
PCDHB8, PCSK4, PCSK7, PCYOX1, PCYOX1L, PDCD10, PDE6A, PDE6B, PDE6G, PDGFA, PDGFB, PDGFC, PDGFD, PECR, PEX1, PEX10, PEX11A, PEX11B, PEX11G, PEX12, PEX13, PEX14, PEX16, PEX19, PEX2,
PEX26, PEX3, PEX5, PEX5L, PEX6, PGAM5, PGAP2, PGAP3, PGAP6, PGR, PHACTR2, PHB2, PHLPP2, PI4K2A, PI4KA, PI4KB, PICK1, PIEZO1, PIK3C3, PIK3R4, PIKFYVE, PINK1, PIP4P1, PIP4P2, PITPNB,
PITPNM1, PJA2, PKD1, PKD1L1, PKD2, PKD2L1, PKMYT1, PLA1A, PLA2G4B, PLA2G4E, PLA2G4F, PLCE1, PLD1, PLD6, PLEKHB2, PLEKHF1, PLEKHF2, PLEKHM1, PLEKHM2, PLIN3, PLN, PLOD1, PLOD2, PLOD3, PLPP3,
PMAIP1, PMEL, PMEPA1, PML, PNPLA7, PNPLA8, POFUT3, POFUT4, POMGNT1, PPP1CC, PPP1R15A, PPP2R2B, PPP6C, PPP6R1, PPP6R3, PRAF2, PREB, PRKCI, PROM1, PROM2, PROS1, PSAP, PSEN1, PSEN2, PSENEN,
PTCH1, PTGES2, PTPRN, PTPRN2, PXMP2, PXMP4, PXYLP1, QPCTL, QSOX1, QSOX2, QTRT1, QTRT2, RAB10, RAB11A, RAB11B, RAB11FIP1, RAB11FIP2, RAB11FIP3, RAB11FIP4, RAB11FIP5, RAB12, RAB13, RAB14, RAB15, RAB17,
RAB1A, RAB1B, RAB20, RAB21, RAB22A, RAB23, RAB26, RAB27A, RAB27B, RAB2A, RAB2B, RAB30, RAB31, RAB32, RAB33B, RAB34, RAB35, RAB36, RAB38, RAB39A, RAB3A, RAB41, RAB43, RAB5A, RAB5B,
RAB5C, RAB6A, RAB6B, RAB7A, RAB8A, RAB8B, RAB9A, RAB9B, RABEPK, RAC1, RAC2, RAF1, RAP1GAP, RAP2A, RAP2B, RAP2C, RASGRP1, RASSF9, RBSN, RCC2, RDH14, REP15, RER1, RET, RETSAT,
RFFL, RFNG, RGP1, RGS9, RHBDD2, RHBDF1, RHEB, RHO, RHOB, RHOBTB3, RHOD, RHOQ, RHOT1, RHOT2, RHOU, RHOV, RIC1, RIC3, RILP, RMC1, RMDN3, RND2, RND3, RNF121, RNF125,
RNF13, RNF152, RNF175, RNF185, RNF24, ROCK1, ROM1, ROR2, RP9, RPH3A, RPH3AL, RPN2, RPS27A, RPS6KB1, RPTOR, RRAGA, RRAGB, RRAGC, RRAGD, RSAD2, RTN3, RTN4IP1, RUFY1, RXYLT1, RYR1,
RYR2, RYR3, SACM1L, SAMD8, SAMM50, SAR1B, SARM1, SBF2, SCAMP2, SCAMP3, SCAMP5, SCAP, SCARA3, SCARB1, SCARB2, SCARF1, SCFD1, SCG3, SCGN, SCNN1A, SCOC, SCYL1, SCYL2, SEC13, SEC16A,
SEC16B, SEC23A, SEC23B, SEC23IP, SEC24A, SEC24B, SEC24C, SEC24D, SEC31A, SEC31B, SEC61B, SELP, SEMA4C, SEPTIN2, SERINC3, SERPINA1, SERPINA5, SGIP1, SGMS1, SGMS2, SH3GL1, SH3GL2, SH3GL3, SH3GLB1, SHANK2,
SHANK3, SIDT2, SIGMAR1, SLA2, SLC11A1, SLC11A2, SLC12A4, SLC15A3, SLC15A4, SLC16A13, SLC17A5, SLC17A6, SLC17A7, SLC17A8, SLC18A1, SLC18A2, SLC18A3, SLC22A17, SLC24A5, SLC25A17, SLC25A46, SLC26A11, SLC26A7, SLC27A2, SLC29A3,
SLC2A1, SLC2A8, SLC30A2, SLC30A3, SLC30A4, SLC30A5, SLC30A6, SLC30A8, SLC32A1, SLC33A1, SLC35A1, SLC35A2, SLC35A3, SLC35A4, SLC35A5, SLC35B1, SLC35B2, SLC35B3, SLC35B4, SLC35C1, SLC35D2, SLC35F6, SLC35H1, SLC36A1, SLC38A9,
SLC39A13, SLC39A4, SLC39A7, SLC3A1, SLC44A1, SLC44A2, SLC45A2, SLC48A1, SLC49A4, SLC50A1, SLC66A1, SLC66A1LP, SLC6A17, SLC6A4, SLC7A14, SLC8A3, SLC9A6, SLC9A7, SLC9A8, SLC9A9, SLN, SMO, SMPD3, SMPD4, SNAP29,
SNAPIN, SNCA, SNF8, SNN, SNTB2, SNX1, SNX10, SNX13, SNX14, SNX16, SNX17, SNX18, SNX19, SNX2, SNX20, SNX21, SNX25, SNX27, SNX3, SNX4, SNX5, SNX6, SNX8, SORT1, SOX10,
SPACA1, SPACA3, SPARC, SPART, SPATA18, SPATA19, SPG11, SPG21, SPHK2, SPNS1, SPNS2, SPNS3, SPPL2A, SPPL2C, SPPL3, SPRED2, SPTBN5, SREBF1, SREBF2, SRGN, SRI, SRP9, SRPRA, SRPRB, SSR4,
SSTR3, ST20, ST3GAL1, ST3GAL2, ST3GAL3, ST3GAL4, ST3GAL5, ST3GAL6, ST6GAL1, ST6GAL2, ST6GALNAC1, ST6GALNAC2, ST6GALNAC3, ST6GALNAC4, ST6GALNAC5, ST6GALNAC6, ST8SIA1, ST8SIA2, ST8SIA3, ST8SIA4, ST8SIA5, ST8SIA6, STAB1, STAB2, STAM,
STAM2, STARD3, STARD3NL, STEAP1, STEAP2, STEAP3, STEAP4, STIM1, STING1, STK11IP, STK25, STK26, STX10, STX12, STX16, STX17, STX18, STX1A, STX3, STX5, STX6, STX7, STX8, STXBP2, SUCO,
SUN1, SUN2, SURF4, SV2A, SV2B, SV2C, SVIP, SVOP, SYBU, SYCN, SYN1, SYN3, SYNDIG1, SYNE1, SYNE2, SYNE3, SYNE4, SYNGR1, SYNGR2, SYNGR3, SYNGR4, SYNJ2BP, SYNPR, SYNRG, SYP,
SYPL1, SYPL2, SYS1, SYT1, SYT10, SYT11, SYT12, SYT2, SYT3, SYT4, SYT5, SYT6, SYT7, SYT9, SYTL4, TAB1, TAB2, TAB3, TAPBP, TAPBPL, TAS2R4, TAS2R43, TAS2R46, TBC1D20, TBC1D5,
TBK1, TCIRG1, TCTN2, TCTN3, TECPR1, TEKT3, TEX101, TEX261, TF, TFG, TGFA, TGOLN2, TH, THBD, TICAM1, TICAM2, TIGAR, TLCD3B, TLR1, TLR2, TLR3, TLR4, TLR6, TLR7, TLR8,
TLR9, TM6SF1, TM6SF2, TM9SF1, TM9SF2, TMBIM1, TMBIM4, TMCO1, TMED1, TMED10, TMED2, TMED3, TMED5, TMED7, TMED9, TMEM106B, TMEM109, TMEM115, TMEM130, TMEM132A, TMEM138, TMEM150C, TMEM163, TMEM165, TMEM167A,
TMEM167B, TMEM17, TMEM175, TMEM184A, TMEM190, TMEM192, TMEM225, TMEM231, TMEM35A, TMEM38A, TMEM38B, TMEM59, TMEM59L, TMEM63A, TMEM67, TMEM74, TMEM79, TMEM9, TMEM9B, TMF1, TMX3, TNFRSF1A, TNKS, TNKS2, TOM1L1,
TOMM20, TOMM20L, TOMM22, TOMM34, TOMM40, TOMM40L, TOMM5, TOMM6, TOMM7, TOMM70, TPCN1, TPCN2, TPST1, TPST2, TPTE2, TRAF6, TRAPPC1, TRAPPC10, TRAPPC2, TRAPPC2L, TRAPPC3, TRAPPC4, TRAPPC5, TRAPPC6A, TRAPPC6B,
TRAPPC9, TRDN, TRIM23, TRIP11, TRPM2, TSG101, TSPAN1, TSPAN15, TSPEAR, TSPO, TTC1, TTC8, TTYH1, TVP23A, TVP23C, TYR, TYRP1, UBA52, UBAP1, UBAP1L, UBB, UBC, UBE2D3, UBIAD1, UGCG,
ULK1, UMOD, UNC50, UNC93B1, USF3, USO1, USP30, USP6NL, USP8, UST, UXS1, VAC14, VAMP1, VAMP2, VAMP3, VAMP4, VAMP7, VAMP8, VAPA, VAPB, VASN, VAT1, VDAC1, VDAC2, VDAC3,
VMA12, VMA21, VMP1, VPS13C, VPS16, VPS18, VPS25, VPS26A, VPS28, VPS29, VPS33A, VPS33B, VPS35, VPS36, VPS37A, VPS37B, VPS37C, VPS37D, VPS39, VPS41, VPS45, VPS4A, VPS4B, VPS51, VPS52,
VPS53, VPS54, VTA1, VTI1A, VTI1B, WASF1, WASH4P, WASH6P, WASHC2A, WASHC2C, WASL, WDFY3, WDR11, WDR41, WDR44, WDR83, WHAMM, WIPI1, WLS, WNT1, WNT3, WNT3A, WNT4, WNT5A, WNT5B,
WNT6, WNT7A, WNT7B, XYLT1, XYLT2, YIF1A, YIF1B, YIPF3, YIPF5, YKT6, ZC3H12A, ZDHHC13, ZDHHC17, ZDHHC2, ZDHHC21, ZDHHC3, ZDHHC7, ZDHHC9, ZFYVE1, ZFYVE16, ZFYVE26, ZFYVE27, ZFYVE28, ZFYVE9, ZG16,
ZNRF1, ZNRF2, ZP3, ZPBP

Set: Bounding membrane of organelle
